mesonotum
Drosophila melanogaster, Alliance of Genome Resources curated wild-type expression

Dorsal part of the external adult mesothorax. It is composed of four partially fused regions, the prescutum, scutum, scutellum and postnotum (Fabian et al., 2016).

Identifier: FBbt:00004580
Synonyms: alinotum; mesothoracic notum; mesothoracic tergum
Parent terms: is a notum; part of adult external mesothorax
Child terms with annotated genes: notal microchaeta (1); prescutum (3); scutum (10); notal wing process (1); scutellum (7); mesothoracic postnotum (1); bristle of mesothoracic tergum (6)

Genes expressed here (26):
- ana (anachronism): (third instar larval stage, RNA in situ) PMID:17174297; (third instar larval stage, in situ reporter) PMID:17174297
- ara (araucan): (third instar larval stage, in situ reporter) PMID:18394597
- Bili (Band4.1 inhibitor LRP interactor): (third instar larval stage, RNA in situ) PMID:19572019
- Bx (Beadex): (third instar larval stage, RNA in situ) PMID:18329012
- caup (caupolican): (third instar larval stage, in situ reporter) PMID:18394597
- ct (cut): (third instar larval stage, immunohistochemistry) PMID:11740944; (early third instar larval stage, immunohistochemistry) PMID:19515698
- emc (extra macrochaetae): (third instar larval stage, in situ reporter) PMID:19104061
- eyg (eyegone): (third instar larval stage, immunohistochemistry) PMID:23499656
- hry (hairy): (third instar larval stage, immunohistochemistry) PMID:19104061
- insb (insensible): (pupal stage P5, in situ reporter) PMID:24902027
- Lsd-1 (Lipid storage droplet-1): (third instar larval stage, immunohistochemistry) PMID:31229267
- mirr (mirror): (third instar larval stage, in situ reporter) PMID:18394597
- neur (neuralized): (pupal stage P6, RNA in situ) PMID:10970873
- Piezo (piezo): (adult stage, in situ reporter) PMID:22343891
- sd (scalloped): (wandering third instar larval stage, immunohistochemistry) PMID:23389965; (third instar larval stage, in situ reporter)
- SdhC (Succinate dehydrogenase, subunit C): (third instar larval stage, RNA in situ) PMID:17854771
- sens (senseless): (early third instar larval stage, immunohistochemistry) PMID:19515698
- spg (sponge): (third instar larval stage, immunohistochemistry) PMID:31229267
- sr (stripe): (pupal stage, in situ reporter) PMID:15202997
- Stat92E (Signal-transducer and activator of transcription protein at 92E): (third instar larval stage, immunohistochemistry) PMID:23499656
- tnc (tenectin): (third instar larval stage, RNA in situ) PMID:20152825
- Tollo (tollo): (third instar larval stage, in situ reporter) PMID:18000549; (third instar larval stage, RNA in situ) PMID:18000549
- twi (twist): (larval stage, immunohistochemistry) PMID:11740944; (larval stage, in situ reporter) PMID:11740944; 28 more
- upd1 (unpaired 1): (pharate adult stage P12(ii), in situ reporter) PMID:23499656; (pharate adult stage P15, in situ reporter) PMID:23499656; 10 more
- ush (u-shaped): (pupal stage, in situ reporter) PMID:10964461
- wg (wingless): (early third instar larval stage, immunohistochemistry) PMID:19515698; (third instar larval stage, immunohistochemistry) PMID:11740944

Further genes annotated to more specific terms (14):
- ac (achaete)
- Crys (Crystallin)
- cv-2 (crossveinless 2)
- Delta (delta)
- Dscam1 (Down syndrome cell adhesion molecule 1)
- Fmr1 (Fragile X messenger ribonucleoprotein 1)
- hth (homothorax)
- klu (klumpfuss)
- mspo (M-spondin)
- mthl10 (methuselah-like 10)
- Psn (Presenilin)
- sc (scute)
- vn (vein)
- waw (waclaw)
